# positive regulation of oxidative stress-induced intrinsic apoptotic signaling pathway

Organism: Gallus gallus
Source: Gene Ontology annotations
Aspect: biological process
Evidence codes: IEA electronic annotation

Any process that activates or increases the frequency, rate or extent of an oxidative stress-induced intrinsic apoptotic signaling pathway.

Genes annotated directly (1):
- SFPQ (splicing factor proline and glutamine rich): involved in, IEA

Further genes annotated to more specific terms (3):
- FBXW7 (F-box and WD repeat domain containing 7)
- LOC419074 (F-box/WD repeat-containing protein 7)
- MCL1 (MCL1 apoptosis regulator, BCL2 family member)

Identifier: GO:1902177
Synonyms: positive regulation of intrinsic apoptotic signaling pathway in response to oxidative stress; up regulation of intrinsic apoptotic signaling pathway in response to oxidative stress; up-regulation of intrinsic apoptotic signaling pathway in response to oxidative stress; upregulation of intrinsic apoptotic signaling pathway in response to oxidative stress
Parent terms: is a regulation of oxidative stress-induced intrinsic apoptotic signaling pathway; is a positive regulation of intrinsic apoptotic signaling pathway
Regulates: positively regulates intrinsic apoptotic signaling pathway in response to oxidative stress
Child terms with annotated genes: positive regulation of oxidative stress-induced neuron intrinsic apoptotic signaling pathway (3)
